Organism: Homo sapiens
Source: miEAA, miRPathDB GO Biological process mature

microRNAs (4):
- hsa-miR-148a-3p
- hsa-miR-224-5p
- hsa-miR-548at-5p
- hsa-miR-561-3p

microRNA set: negative regulation of protein processing
